Gene list: PCBD1
Species: Homo sapiens
Database: Harmonizome dataset Pathway Commons Protein-Protein Interactions
Description: pterin-4 alpha-carbinolamine dehydratase/dimerization cofactor of hepatocyte nuclear factor 1 alpha. This gene encodes a member of the pterin-4-alpha-carbinolamine dehydratase family. The encoded protein has been identified as a moonlighting protein based on its ability to perform mechanistically distinct functions. The encoded protein functions as both a dehydratase involved in tetrahydrobiopterin biosynthesis, and as a cofactor for HNF1A-dependent transcription. A deficiency of this enzyme leads to hyperphenylalaninemia. Alternative splicing results in multiple transcript variants. [provided by RefSeq, Jan 2014] (NCBI Entrez Gene Database, 5092)
Link: http://www.ncbi.nlm.nih.gov/gene/5092
Set type: interacting protein
Association: protein-protein associations from low-throughput or high-throughput protein-protein interaction data
Measurement: association by data aggregation

Genes (638):
SMARCD1, IGKV1-5, KRT75, RFC5, CTPS1, RCN2, RPS16, CBS, TFG, EWSR1, SF3B1, ZNF195, CDK5RAP2, DDX21, ATG7, RPS3, EEF1A1, KRT71, PCBD2, MCM5, ZBTB25, EEF1A2, SNRPD1, RPS15A, CCT3,
HP1BP3, ILF3, RPL13, RPLP2, RPS8, BRD7, PHB1, H2AC4, KEAP1, DSC2, ATP1A2, COPS5, SNRNP70, NFKBIA, APOBEC3B, KRT3, CALML5, HNRNPH2, RPS10, C1QBP, RPL23, ANXA2, ATP5F1A, C18orf32, CAD,
TUBB2A, RPLP1, TEFM, KLF13, RPL10, BCAS2, ACTBL2, AIFM1, SUPT16H, ST13, PLS3, EPDR1, ACTN1, PRDX6, HNRNPDL, HADHA, CRKL, RPS23, RPS18, SRSF3, POLR2A, DDX17, LDHA, MYH9, CAPZB,
SERPINB2, AHNAK, DDX1, PUF60, GORASP2, SYNCRIP, HNF4A, GRWD1, ECH1, CIRBP, LRP1B, ATP5F1C, DDB1, EXOSC10, AGO2, PCBP1, RPS9, ACOX1, PSMB5, ENO2, CDC5L, HNRNPA0, GTF2I, NUDT18, GTF3C3,
SAP30, PDXK, CUL1, HSD17B10, PLOD1, AGL, PRH2, THOC6, EPB41, CUL4A, CSTB, FBL, FUS, SDHB, SERPINB4, GABARAP, YWHAB, LGALS7B, RPN1, TENM3, SLC25A3, TAF15, EIF5A, HSPA6, PPP1CC,
TEX10, RBMXL2, NUP214, PRDX3, EFTUD2, ANK2, HSPA5, HNRNPA3, ACTA2, SEC62, EXOSC9, CARM1, LETM2, S100A16, DHX9, CNN3, RCBTB1, HNRNPC, PFN1, RPS20, HSP90B1, SLK, FLCN, FTSJ3, MSH6,
NUDT1, S100A9, ATG3, RPL36, RPS4X, NIP7, SNRPA, YBX3, PPIA, WDR45B, ZNF714, YWHAZ, SSBP1, KRT24, FAM135A, NUDT21, NCOA7, PRPF39, KRT10, KHSRP, TUBB1, G3BP1, DKC1, DHX57, PKP1,
CTSA, IPO5, PIP, FNIP1, SERBP1, RBL2, GABARAPL1, HES4, TIMELESS, H1-2, LNX1, ATP5MG, PSMC4, H1-0, CALR, PRKCI, TIA1, SERPINB3, ACACA, ALDOC, RAB1A, WDFY3, TNRC6B, RRP1, SNRPB,
NFKB1, RPL10A, BAG4, PDIA6, TCP1, CHD4, TMED10, APP, HNRNPUL1, HNRNPA2B1, CPLX2, BUB3, HSP90AA1, DNAAF4, NME1, SLC25A5, ARF1, HNRNPA1, EIF5A2, GSTP1, GPC6, RTCB, NIPSNAP1, SEC24A, YTHDC2,
KRT6A, FASN, TIMM50, CACNA1C, COA6, TSR1, PKM, RAB3GAP2, MATR3, DDOST, LYAR, RBM39, FAU, RPS14, CCT2, NEK9, FXR2, KRT6C, HSP90AB1, THOC1, KRT17, RPL27, PSMB1, RPS19, CYP2C8,
PRDX1, CLIC1, CCT4, F7, ATP5PO, LGALS3BP, ALYREF, NACA, HSPA9, RPS7, MTREX, PRPF6, WDR77, RPL3, CKB, TSR2, CUL3, KRT14, EP300, AGO1, MMUT, NIF3L1, ZNF510, PRKAA1, MYBBP1A,
RPS17, RBM14, EXOSC1, KRT76, COXFA4, TPI1, PLRG1, SSR4, CLTCL1, SNRPC, DCUN1D1, HSPH1, LSM2, XRN2, RPLP0, H2AZ2, ALDH2, DHX30, PABPC1, EXOSC2, MDH2, STBD1, TBC1D2B, KYAT3, NUP88,
LLGL1, MYL6, ATG4B, CUL4B, PLEC, RNMT, IGHM, TMEM160, EEF1G, HSPD1, IGHG2, HADHB, U2AF2, RPL37A, EIF4A1, CAT, TIAL1, VTN, NPM1, KARS1, DOK1, DNAJC10, TUBB, DAP3, DNAJA1,
WBP2, QPCT, NUCLEOLIN, ALB, S100A11, ARG1, SLC25A6, EPPK1, ANXA7, TRAP1, KIF5A, PRMT5, HNRNPM, EIF6, ZNF451, TUBA1C, PABPC4, POLR1A, SRSF10, HSPB1, H2BC13, IGF2BP1, RAB33B, CPSF6, RPL5,
HSPA7, RANBP6, ALDH9A1, ILF2, DSG1, RPL24, ZC3H4, RAB7A, LMNA, GYG1, RPL7L1, RCC2, EZR, GFAP, DDX27, RPTN, RBBP4, PTBP1, HNF1B, RPL4, RPL22, GSN, SCMH1, HSD17B4, HNRNPK,
CFL1, RPS12, TXN, MIS18BP1, RPL26L1, MTHFD1, TGM1, RPL12, RPS24, RPS13, ACADM, HSP90AA2P, HNRNPL, YWHAQ, ATP1A3, SNRNP200, U2SURP, AMPD1, RPL18, TRIM5, DLAT, ZNF23, GNL3, RPL7A, NIPSNAP2,
PHGDH, BCKDHA, CEBPZ, CUL5, RPL15, IMPDH2, ATG14, POLR3A, CPSF1, HNRNPAB, FLG2, RBBP6, SRSF5, PPP2CA, KRT77, MPP2, MCM3, EEF2, DDX24, RPS5, PRKCZ, LARP1, RPL28, ALDH3A2, KRT6B,
SYT1, TRA2A, HLA-B, CTSD, SPTBN1, RPL6, SAMHD1, NBR1, XRCC6, MOV10, HACD3, RBM28, KRT4, EHMT1, PGAM2, RPL30, PWP1, RPL11, KRT1, UBC, YBX1, ELAVL1, DYRK1B, CLTC, NSMAF,
SFPQ, NTAQ1, RBM34, TUBB4B, KRT9, RPF2, SRRT, HSPA1L, UBA2, PPA1, H1-10, PGAM5, RPL19, MIF, GYS1, HSPA4, HAT1, HNRNPD, ZNF567, PRKDC, BRIX1, YTHDF2, HPRT1, EEF1B2, PRDX4,
ZNF202, SOWAHC, RPL21, WWP1, FAM91A1, RPL8, PDHB, AHCY, HNRNPU, RPL31, SSB, SMARCA2, PSMA6, YAE1, DHX15, PLOD3, SNRPD3, PAICS, SDHA, CCT8, SUPT5H, RUVBL2, HNRNPF, BCAN, SERPINB13,
SFN, SEC23B, KBTBD6, ANXA1, LGMN, KRT13, SPTAN1, POF1B, PRDX2, VIM, UBA52, GRSF1, TRIM21, POFUT2, HSPE1, GART, PRPH, RPS2, PAPOLG, SMARCB1, TOP1, YWHAE, PCBP2, GABARAPL2, MAP7,
SRSF1, CBR3, H4C6, FLNA, RPL10L, VDAC2, RDX, SQSTM1, UNC80, SRP14, DVL2, DCD, TBC1D15, NKRF, DLD, TF, PRPF38B, DDX5, SNRPD2, S100A8, TUBA4A, DENND4A, PRKAG1, ENO1, SNRPG,
DGAT2L7P, HNF1A, IGF2BP3, RO60, H2BC21, GLA, KRT2, RPL18A, NOP2, RSL1D1, ACIN1, NUDT16L1, PSMC3, CALCOCO1, MAP1B, C8orf33, DIP2C, HNRNPR, RRS1, EXOSC4, SF3B3, GAR1, PAH, SRRM2, IGF2BP2,
RPL13A, GAPDH, TUFM, ATP5F1B, U2AF1, HSPA1B, PPP2R2B, SEC24C, ACTB, CANX, HSDL2, ZNF263, ZC3HAV1L, SNRPE, IARS1, ANXA4, KRT16, DDX3X, GMPPA, NEDD4, MYT1L, CHMP2A, SEC24B, SEC23A, NAP1L1,
PDIA3, PFN2, CYP4Z2P, KRT5, PSME3, PRMT1, DSP, XRCC5, RPS25, CDK4, PSMB2, SRSF7, HSPA8, NUP210, RPL23A, JUP, RPS6, DUT, DAZAP1, KRT82, PPP2R1A, PABPN1, GPC4, PGK1, KIF5B,
FLNB, RPL14, TAGLN2, HNRNPH1, WDR11, PRRC2C, DNAJB1, RAB15, RAB39A, KCNH2, HNRNPH3, PRPF19, NXF1
